retinitis pigmentosa 45
Rattus norvegicus, Alliance of Genome Resources disease annotations

A retinitis pigmentosa that has material basis in mutation in the CNGB1 gene on chromosome 16q13.

Identifier: DOID:0110402
Synonyms: CNGB1-RELATED CONDITION; CNGB1-RELATED DISORDERS; CNGB1-RELATED RETINOPATHY; RP45
Parent terms: is a autosomal recessive disease; is a retinitis pigmentosa
Evidence codes: IEA electronic annotation

Associated genes (1):
- Cngb1 (cyclic nucleotide gated channel subunit beta 1): implicated via orthology, IEA based on CNGB1 (Hsa)
